Relations of Homo sapiens UNC5A in curated interaction databases, through Pathway Commons

UNC5A interacts with DAPK1 (BIND/BioGRID/HPRD) [PMID 15729359]; DDX39A (BioGRID) [PMID 32393512]; FANCC (BioGRID) [PMID 24676280]; MAGED1 (BioGRID/HPRD) [PMID 12598531]; NTN1 (BioGRID) [PMID 12810718].